# Cryoglobulinemia familial mixed

Organism: Homo sapiens
Source: Enrichr library Rare Diseases AutoRIF ARCHS4 Predictions
Set type: genes associated with a disease
Resource: https://amp.pharm.mssm.edu/geneshot/

Genes (200):
NFKB1, PLEKHO2, LSP1, CAPG, NPL, TRAF1, OGFR, FCER1G, RHBDF2, SIGLEC9, IL4R, PRKCD, TYROBP, WIPF1, CCR1, CD48, STX11, ICAM1, RAB7B, ADA2, NOD2, ACP5, NCF2, GPR132, CSF1R,
FERMT3, PTPN1, EMILIN2, CSK, RAPGEF1, FCGRT, LILRB4, CTSZ, TNIP1, IRF1, SPHK1, LCP2, SQOR, TICAM1, GPR84, FTL, TNFAIP2, CTSB, TNFAIP8, SIRPA, PLAUR, ITGAM, LGMN, ABCD1, CH507-9B2.1,
CYTH1, SBNO2, ARPC1B, TOM1, RASSF5, MYO9B, NINJ1, LYN, PPM1M, FGD2, HCLS1, PSAP, PFKFB3, PARP10, HCK, FCGR2B, WDFY4, LITAF, UNC93B1, GRN, LAP3, MAPKAPK2, MPEG1, HLA-B, SLC15A3,
C1QA, PARP12, RUNX3, NFKBIE, TPP1, PILRA, EHD1, SLC43A2, NFKB2, LCP1, CD163, CEBPB, APOBR, ADORA2A, C1QC, MSC, TMEM127, AMPD3, MGAT1, CD4, GM2A, TCIRG1, MVP, TGFB1, LGALS9,
IRF9, TEP1, IFNGR2, STXBP2, RNF19B, STAT5A, MMP9, ARHGAP4, OSCAR, LILRB2, MMP19, GMIP, TLR2, ZC3H12A, CD53, CD37, TRPV2, HLA-DMB, TFEB, MYO1G, CD68, LILRB1, SPI1, FMNL3, KCNN4,
TAP1, EFHD2, CCRL2, DRAM1, RIN3, ITGAX, OAS2, SIGLEC1, ARHGAP30, PIM3, SLC2A6, DHX58, MAN2B1, NCF1C, VASP, CYTH4, HELZ2, CD86, PIK3R5, HLA-DRB1, CCR5, HLA-DPB1, STAT6, CD274, PIK3AP1,
BCL3, SOCS1, IRF5, CD84, CTSS, PLEKHO1, ADPRH, CD40, FMNL1, HLA-E, RELB, MX2, GRAMD1A, AOAH, PTPN6, PPP1R18, SH3BP1, MOB3C, TYMP, SLAMF8, VAV1, CD14, NCKAP1L, ELF4, CYBB,
NLRC5, C3AR1, CMKLR1, IL1RN, FPR3, TNFRSF14, RHOG, ADCY7, IL10RA, LACTB, GPSM3, RPS6KA1, TNFRSF1B, THEMIS2, LAPTM5, IFI30, GBP2, GNAI2, SLAMF7, CYBA, ARAP1, CTSH, ARHGAP31, LILRB5, ARHGAP45
